Organism: Homo sapiens
Source: Enrichr library DisGeNET
Set type: genes associated with a disease
Resource: https://www.disgenet.org

Genes (85):
ABCA1, ACE, ACE2, ADAMTS13, ADCY9, ADGRE1, AGT, ANGPT2, APC, AQP4, BTNL2, CA14, CASP12, CD36, CD40LG, CHI3L1, CLEC9A, CMC2, COL18A1, CR1, CXCL10, EIF5A, EPO, FCGR2B, FCGR2C,
FLT1, HAVCR1, HLA-B, HMOX1, HTN3, ICAM1, IDO1, IFNA1, IFNA13, IFNAR1, IFNB1, IFNG, IFNGR1, IL10, IL12B, IL13, IL17A, IL17F, IL17RA, IL1A, IL1B, IL1R1, IL1RN, IL33, IL4,
IL6, ISYNA1, KIR2DL3, LGALS2, LTA, MBL2, MICE, MMP1, NOS1, NOS2, NOS3, NT5C1A, PF4, POU2F1, PRH2, PROCR, RNASE3, RTN3, SELE, SLC22A1, SLC4A1, TBK1, TGFB2, THBS1, TLR2,
TLR7, TLR9, TNF, TNFRSF1A, TNFRSF1B, VCAM1, VEGFA, VPS51, VWF, WDHD1

Gene list: Malaria, Cerebral
